# ATP5A1

Organism: Homo sapiens
Source: miEAA, NPInter mature

microRNAs (64):
hsa-miR-100-5p, hsa-miR-10a-3p, hsa-miR-10b-3p, hsa-miR-1206, hsa-miR-1229-3p, hsa-miR-1246, hsa-miR-132-3p, hsa-miR-142-3p, hsa-miR-144-3p, hsa-miR-146a-3p, hsa-miR-146b-5p, hsa-miR-149-3p, hsa-miR-16-1-3p, hsa-miR-182-3p, hsa-miR-199a-5p, hsa-miR-199b-5p, hsa-miR-19b-1-5p, hsa-miR-204-3p, hsa-miR-2052, hsa-miR-212-5p, hsa-miR-216a-3p, hsa-miR-218-1-3p, hsa-miR-23a-3p, hsa-miR-23b-3p, hsa-miR-27b-3p,
hsa-miR-300, hsa-miR-30a-3p, hsa-miR-30e-3p, hsa-miR-31-3p, hsa-miR-3129-5p, hsa-miR-3140-3p, hsa-miR-3173-3p, hsa-miR-329-3p, hsa-miR-335-3p, hsa-miR-338-3p, hsa-miR-339-5p, hsa-miR-342-3p, hsa-miR-3681-3p, hsa-miR-370-3p, hsa-miR-375-3p, hsa-miR-379-3p, hsa-miR-381-3p, hsa-miR-410-3p, hsa-miR-425-5p, hsa-miR-4295, hsa-miR-4458, hsa-miR-485-3p, hsa-miR-486-3p, hsa-miR-491-3p, hsa-miR-493-3p,
hsa-miR-494-3p, hsa-miR-5590-3p, hsa-miR-586, hsa-miR-590-3p, hsa-miR-615-3p, hsa-miR-627-5p, hsa-miR-665, hsa-miR-6884-5p, hsa-miR-7153-5p, hsa-miR-877-3p, hsa-miR-889-3p, hsa-miR-9-5p, hsa-miR-924, hsa-miR-96-3p
